# spermatogenic failure, X-linked, 3

Organism: Homo sapiens
Source: GenCC gene-disease validity submissions

Genes (1):
- CFAP47 (cilia and flagella associated protein 47): limited (x-linked, Ambry Genetics); limited (x-linked, ClinGen) PMID:23715323 PMID:33472045

Identifier: MONDO:0025354
